Organism: Homo sapiens
Source: ChIP-Atlas target genes
Method: ChIP-seq peaks within 1 kb of the transcription start site, averaged over public experiments; at most 1,000 genes are listed

Genes ranked by mean peak score (98):
- MTRNR2L2 (MT-RNR2 like 2 (pseudogene))
- SIRT4 (sirtuin 4)
- SCAMP3 (secretory carrier membrane protein 3)
- WDR74 (WD repeat domain 74)
- GSTA4 (glutathione S-transferase alpha 4)
- HEXIM1 (HEXIM P-TEFb complex subunit 1)
- KRABD2 (KRAB domain containing 2)
- ZBTB4 (zinc finger and BTB domain containing 4)
- POLR2A (RNA polymerase II subunit A)
- NAT10 (N-acetyltransferase 10)
- CRTC2 (CREB regulated transcription coactivator 2)
- H4C6 (H4 clustered histone 6)
- DVL2 (dishevelled segment polarity protein 2)
- USP17L5 (ubiquitin specific peptidase 17 like family member 5)
- USP17L30 (ubiquitin specific peptidase 17 like family member 30)
- USP17L29 (ubiquitin specific peptidase 17 like family member 29)
- USP17L28 (ubiquitin specific peptidase 17 like family member 28)
- USP17L27 (ubiquitin specific peptidase 17 like family member 27)
- USP17L26 (ubiquitin specific peptidase 17 like family member 26)
- USP17L25 (ubiquitin specific peptidase 17 like family member 25)
- USP17L24 (ubiquitin specific peptidase 17 like family member 24)
- SLC35A2 (solute carrier family 35 member A2)
- ING1 (inhibitor of growth family member 1)
- POLDIP3 (DNA polymerase delta interacting protein 3)
- DNAJC25-GNG10 (DNAJC25-GNG10 readthrough)
- DNAJC25 (DnaJ heat shock protein family (Hsp40) member C25)
- PEX39 (peroxisomal biogenesis factor 39)
- C12orf57 (chromosome 12 open reading frame 57)
- SCRIB (scribble planar cell polarity protein)
- ORAI3 (ORAI calcium release-activated calcium modulator 3)
- MYLIP (myosin regulatory light chain interacting protein)
- YPEL4 (yippee like 4)
- MTRNR2L8 (MT-RNR2 like 8 (pseudogene))
- PDF (peptide deformylase, mitochondrial)
- MCOLN1 (mucolipin TRP cation channel 1)
- SUMF2 (sulfatase modifying factor 2)
- CHMP2A (charged multivesicular body protein 2A)
- H4C15 (H4 clustered histone 15)
- H4C14 (H4 clustered histone 14)
- EIF4A2 (eukaryotic translation initiation factor 4A2)
- HMGA1 (high mobility group AT-hook 1)
- SRSF3 (serine and arginine rich splicing factor 3)
- H4C12 (H4 clustered histone 12)
- PRICKLE1 (prickle planar cell polarity protein 1)
- SYNRG (synergin gamma)
- FSCN1 (fascin actin-bundling protein 1)
- NDUFAF1 (NADH:ubiquinone oxidoreductase complex assembly factor 1)
- MPV17 (mitochondrial inner membrane protein MPV17)
- HTR2C (5-hydroxytryptamine receptor 2C)
- CTNNB1 (catenin beta 1)
- CCNC (cyclin C)
- ID4 (inhibitor of DNA binding 4)
- NRAS (NRAS proto-oncogene, GTPase)
- KDM4A (lysine demethylase 4A)
- EXOSC6 (exosome component 6)
- NXF1 (nuclear RNA export factor 1)
- RC3H2 (ring finger and CCCH-type domains 2)
- POMZP3 (POM121 and ZP3 fusion)
- KAT6A (lysine acetyltransferase 6A)
- CEBPA (CCAAT enhancer binding protein alpha)
- ZC3H10 (zinc finger CCCH-type containing 10)
- CUL7 (cullin 7)
- IMPDH2 (inosine monophosphate dehydrogenase 2)
- TAF1D (TATA-box binding protein associated factor, RNA polymerase I subunit D)
- BKGD (beta-keto-L-gulonate decarboxylase)
- SYCE2 (synaptonemal complex central element protein 2)
- ARL6IP1 (ARL6 interacting reticulophagy regulator 1)
- NUP62 (nucleoporin 62)
- IL4I1 (interleukin 4 induced 1)
- ATF5 (activating transcription factor 5)
- STK35 (serine/threonine kinase 35)
- SRSF7 (serine and arginine rich splicing factor 7)
- NPM1 (nucleophosmin 1)
- HAX1 (HCLS1 associated protein X-1)
- ARFGAP2 (ARF GTPase activating protein 2)
- CSKMT (citrate synthase lysine methyltransferase)
- C11orf98 (chromosome 11 open reading frame 98)
- AGO3 (argonaute RISC catalytic component 3)
- ANKRD17 (ankyrin repeat domain 17)
- EHMT2 (euchromatic histone lysine methyltransferase 2)
- C2 (complement C2)
- C6orf47 (chromosome 6 open reading frame 47)
- SEC31A (SEC31 homolog A, COPII component)
- MCM7 (minichromosome maintenance complex component 7)
- AP4M1 (adaptor related protein complex 4 subunit mu 1)
- GRAMD2A (GRAM domain containing 2A)
- PYGO2 (pygopus family PHD finger 2)
- LOC101928120
- GABARAP (GABA type A receptor-associated protein)
- EIF1 (eukaryotic translation initiation factor 1)
- MYL6 (myosin light chain 6)
- DNAJC9 (DnaJ heat shock protein family (Hsp40) member C9)
- CHEK1 (checkpoint kinase 1)
- MTHFD2 (methylenetetrahydrofolate dehydrogenase (NADP+ dependent) 2, methenyltetrahydrofolate cyclohydrolase)
- CCAR2 (cell cycle and apoptosis regulator 2)
- L1TD1 (LINE1 type transposase domain containing 1)
- SUPV3L1 (Suv3 like RNA helicase)
- PPIA (peptidylprolyl isomerase A)

Factor: ZMAT4 (zinc finger matrin-type 4)
